Set: termination of rna polymerase ii transcription
Species: Homo sapiens
Database: Harmonizome dataset GO Biological Process Annotations 2015
Description: The process in which the synthesis of an RNA molecule by RNA polymerase II using a DNA template is completed. (Gene Ontology, GO_0006369)
Link: http://amigo.geneontology.org/amigo/term/GO:0006369
Set type: biological process

Genes (46):
- ALYREF (Aly/REF export factor)
- CDC40 (cell division cycle 40)
- CLP1 (cleavage factor polyribonucleotide kinase subunit 1)
- CPSF1 (cleavage and polyadenylation specific factor 1)
- CPSF2 (cleavage and polyadenylation specific factor 2)
- CPSF3 (cleavage and polyadenylation specific factor 3)
- CPSF7 (cleavage and polyadenylation specific factor 7)
- CSTF1 (cleavage stimulation factor subunit 1)
- CSTF2 (cleavage stimulation factor subunit 2)
- CSTF3 (cleavage stimulation factor subunit 3)
- DHX38 (DEAH-box helicase 38)
- LSM10 (LSM10, U7 small nuclear RNA associated)
- LSM11 (LSM11, U7 small nuclear RNA associated)
- MAGOH (mago homolog, exon junction complex subunit)
- MAZ (MYC associated zinc finger protein)
- NCBP1 (nuclear cap binding protein subunit 1)
- NCBP2 (nuclear cap binding protein subunit 2)
- NUDT21 (nudix hydrolase 21)
- PABPN1 (poly(A) binding protein nuclear 1)
- PAPOLA (poly(A) polymerase alpha)
- PAPOLB (poly(A) polymerase beta)
- PCF11 (PCF11 cleavage and polyadenylation factor subunit)
- RBM8A (RNA binding motif protein 8A)
- RNASEH1 (ribonuclease H1)
- RNPS1 (RNA binding protein with serine rich domain 1)
- SETX (senataxin)
- SLBP (stem-loop histone mRNA binding protein)
- SNRPB (small nuclear ribonucleoprotein polypeptides B and B1)
- SNRPD3 (small nuclear ribonucleoprotein D3 polypeptide)
- SNRPE (small nuclear ribonucleoprotein polypeptide E)
- SNRPF (small nuclear ribonucleoprotein polypeptide F)
- SNRPG (small nuclear ribonucleoprotein polypeptide G)
- SRRM1 (serine and arginine repetitive matrix 1)
- SRSF1 (serine and arginine rich splicing factor 1)
- SRSF11 (serine and arginine rich splicing factor 11)
- SRSF2 (serine and arginine rich splicing factor 2)
- SRSF3 (serine and arginine rich splicing factor 3)
- SRSF4 (serine and arginine rich splicing factor 4)
- SRSF5 (serine and arginine rich splicing factor 5)
- SRSF6 (serine and arginine rich splicing factor 6)
- SRSF7 (serine and arginine rich splicing factor 7)
- SRSF9 (serine and arginine rich splicing factor 9)
- TTF2 (transcription termination factor 2)
- U2AF2 (U2 small nuclear RNA auxiliary factor 2)
- UPF3B (UPF3B regulator of nonsense mediated mRNA decay)
- ZNF473 (zinc finger protein 473)
